Organism: Mus musculus
Source: Enrichr library MGI Mammalian Phenotype Level 4 2024
Set type: genes associated with a phenotype
Resource: http://www.informatics.jax.org/

Genes (41):
Ahr Aqp4 Aspm Bmi1 Cep250 Cftr Cpeb3 Csf2 Dmc1 Dnd1 Ezhip Faap100 Fshr Galp Gata4 Gnrhr Kiss1 Kiss1r Lhcgr Lin28a Mark2 Mcph1 Atr Nos1 Npc1
Nr5a1 Nsmf Pappa Prokr2 Sh2b1 Six6 Spo11 Sycp1 Tac2 Tet1 Tmco1 Ubb Ube3a Vgf Zfp296 Zp3

Gene set: Decreased Ovary Weight MP:0004856
